Organism: Homo sapiens
Source: ChEA3 tissue library, heart
Content: genes co-expressed with the factor in samples of this tissue

Co-expressed genes (300):
DESI2 SPIN1 TOP2B GPRASP3 FANCL ZNF644 MAPK8 USP1 ZNF367 ZBTB34 MB21D2 WDR76 ARL5B BARD1 JMJD1C RBM12 LNX2 PPP4R1 KIAA1586 FIGNL1 NUP58 SUDS3 NUDT21 CDK6 ANLN
FAM111B POLR2D BMPR1A KCTD3 MPHOSPH9 WEE1 C4orf46 TOPBP1 LIN54 MIS18BP1 ZBTB5 GAS2L3 PURB SIKE1 CRNKL1 CDCA7L IREB2 CNOT6 HEATR6 CEP57 SLF1 RANBP17 KNSTRN KLF12 STAG1
KIF20B GPM6B ZNF254 RLF ARHGAP19 PTBP2 KMT5B ZNF678 LRRC40 TADA2A WDR35 IFT88 ATF7IP EPC2 EEIG2 RCBTB1 RNF38 PTAR1 PANK3 NUF2 NUP35 CDKAL1 ESCO2 QSER1 RBL1
IL17RD PWWP2A DCK SEPTIN10 CEP192 UBTD2 DEPDC1 FEM1B PDS5B TTI1 RACGAP1 CTNNB1 ZNF627 CENPC CSRNP3 TTK ADGRL2 CCNT2 RCOR1 CENPK KLHL15 ASPM PPP4R3A ZNF180 PBX1
ZNF776 DUSP16 RP11-415I12.2 NCAPG2 ANKRD50 SWT1 CNTLN VPS54 GPSM2 PBK ARFGEF1 ZGRF1 LRP6 PIK3R4 ABHD17B N4BP2 SMARCAD1 PKN2 TBC1D31 TPP2 NLGN1 TMTC2 DSN1 KIF14 FRMD4B
N4BP1 POLR2B ELF2 GPATCH2 TMPO CKAP5 KBTBD2 GEN1 CENPE CEP162 LZIC ZNF518B ZFYVE16 VPS35 ZNF501 CCDC88A MEX3C INTS2 ZNF85 DEK NUP155 CDC23 ZCCHC4 ZNF35 RRP15
SMAD5 SP4 NCBP1 FUBP1 UBR7 TRIM36 RMI1 LRPPRC ING3 CEP70 UBE2T SYDE2 ACTR8 RBM27 PALS1 ZNF418 KLHL13 SPATA7 RFC3 NDC1 RBAK RIMKLB TXNDC16 DCLRE1A NUP153
SETX CPSF6 RAPGEF2 ZMYM1 PLK4 ERBB4 KIAA1143 TADA1 NEDD1 MLH3 OTUD3 LEMD3 FBXO34 SRBD1 KLHL23 NHLRC3 ICE1 RNF138 RTTN ATF2 UBR1 GPRIN3 CEP55 ZNF507 ZNF138
ZNF207 ARHGAP11A SMU1 ZNF551 RSBN1 ZNF623 ZNF329 APAF1 GEMIN5 DZIP3 ZNF606 CDK14 ZIK1 ZKSCAN3 CNOT11 SMC4 TASOR NBAS RFC5 DDX50 DDX18 SENP5 ZBTB41 CTNND1 U2SURP
ETAA1 C9orf72 SAMTOR BDP1 PRTFDC1 RARB SUV39H2 CRYBG3 RIPOR2 NIPBL BUB1 LIN7A WDR48 MRPL42 LPAR3 KCNQ3 BTBD7 EXOSC9 ETV3 PIBF1 COL21A1 MAP2K4 GEMIN2 MMP16 MBTD1
ZW10 PHLPP1 DZIP1L SRFBP1 MATCAP2 ZNF12 CSTF1 TNKS MSL2 SP1 MIB1 MSH2 FAM135A DIPK2A RIT1 XPO7 SMC3 ECT2 PRC1 EEF1AKMT2 ACTL6A CDK1 ANAPC1 SCAF8 HSDL1
AASDH WDR20 SACK1D HLTF NFYA ABI2 LMBR1 KIF23 ATL2 SUZ12 KIF18A ZNF681 ZFX METTL2A SLK GPRASP2 ZNF823 GMPS ZBTB10 ALG9 KLHL9 HECTD2 KANSL2 CKAP2L KBTBD7

Transcription factor: ZNF697 (zinc finger protein 697)
